Hoxc9 (homeobox C9)
Mus musculus, UniBind robust binding sites

Method: ChIP-seq peaks with a well-placed motif match, within 1000 bases of a transcription start site; from most of the collection's experiments

Genes with a site, most supported first (699):
Tcea1, Gm16041, St18, Eya1, Gm28095, Defb44-ps, ENSMUSG00000089914, Gm26607, Gm9884, Phf3, Gm28624, Gm23453, ENSMUSG00000102984, Gm37536, Gm28055, Hecw2, Gm17234, Gm11587, Gm11600, ENSMUSG00000094655, ENSMUSG00000093956, Gm29185, Ngef, Neu2, Spp2,
Gm37521, Gm28723, B230216N24Rik, Gm29461, ENSMUSG00000097612, ENSMUSG00000100457, Clasp1, Celrr, Gm29359, Slc35f5, Gm38308, Gm37759, Gm37534, Dennd1b, Gm37423, ENSMUSG00000085361, Crb1, Gm37777, Gm22966, Gm37622, Gm7412, Gm38256, Prrx1, Dpt, ENSMUSG00000102548,
Cfap126, Crp, Zbtb18, Gm26801, Cox20, ENSMUSG00000086350, Gm38359, 4930488B22Rik, Esrrg, ENSMUSG00000104464, Mir205, Utrn, ENSMUSG00000112102, Gm33104, ENSMUSG00000044268, Raet1e, Taar2, Gm6884, Enpp3, Arg1, ENSMUSG00000112758, Gm47930, Echdc1, Rnf146, Gm30698,
Gm47911, ENSMUSG00000046463, Marcks, ENSMUSG00000065870, Snord3a, Lin28b, Nepn, Cep85l, Gm31763, Gm30073, Gm48307, Gm48752, Mybpc1, Ano4, ENSMUSG00000098664, Rmst, Lta4h, Nudt4, Gm33543, Gm48085, Mir6411, Gm48380, Gm47865, Glipr1l1, Atxn7l3b,
Ptprr, Nup107, Grip1os2, Mir763, Gm48410, Gm48591, Gm35696, Gm4129, Aebp1, Spmip7, 8430419K02Rik, Gm37818, 4933406G16Rik, Peli1, ENSMUSG00000055010, 2810471M01Rik, ENSMUSG00000085240, ENSMUSG00000087245, Rps13-ps5, 9230020A06Rik, Sez6, Gm17268, ENSMUSG00000064856, Ggnbp2, Tmem100,
Hoxb8, Hoxb7, Hoxb5, Hoxb5os, Mir10a, ENSMUSG00000075589, Krt222, Krt9, Slc25a39, E030025P04Rik, Abca6, Reno1, Gm11770, ENSMUSG00000112404, ENSMUSG00000112591, Gm32828, 4921511I17Rik, Gm4804, Pdia6, Gm48896, Gm47733, ENSMUSG00000113616, Gm31333, Cdhr3, Efcab10,
Atxn7l1os2, Gm18025, Hdac9, Ifrd1, Gm47374, Gm40418, Gm38103, Gm24066, Rpl17-ps3, Tmx1, Gm47290, Gm48866, Gm48653, ENSMUSG00000112784, Gm48230, ENSMUSG00000112701, Mir3067, Vipas39, 4930473H19Rik, ENSMUSG00000111885, Gm47116, Gm48296, Wdr25, 3110009F21Rik, E330035G20Rik,
Pitrm1, B230303A05Rik, ENSMUSG00000050243, Scgn, Nrsn1, Gcnt2, Gm37698, Ranbp9, Gm33115, ENSMUSG00000113492, Trpc7, Gm30709, Nr2f1, ENSMUSG00000114639, Gm38349, Lysmd3, ENSMUSG00000114379, Gm37054, ENSMUSG00000112934, ENSMUSG00000114425, ENSMUSG00000114348, Gm47158, 5930438M14Rik, Gm36994, Gm29341,
AI197445, Gm15326, Gm3848, ENSMUSG00000114765, Gm47797, Rarb, Gm48162, Zfp503, C130012C08Rik, Gm47907, ENSMUSG00000114503, Dph3, Oxnad1, Gpr15lg, ENSMUSG00000089021, ENSMUSG00000089901, Ptger2, Gm37257, 4933425B07Rik, Gm49319, Gm41148, Gm35360, Gm47212, ENSMUSG00000114396, Akap11,
Klhl1, Gm25831, Acod1, Gm37910, D130079A08Rik, Dct, 1700044C05Rik, C6, Cdh6, Gm49161, Cdh12, ENSMUSG00000098700, ENSMUSG00000115261, Myo10, ENSMUSG00000115543, Dnah5, Gm49296, Zfp706, Gm15941, Baalc, Gm23530, ENSMUSG00000095792, Gm22488, Tmem65, ENSMUSG00000097493,
ENSMUSG00000116498, Gtpbp1, Arhgap8, Pdzrn4, Mir688, Hoxc6, Hoxc5, Mir615, Hoxc4, Cmarr, Gm49482, Dnaja3, Mrtfb, Ypel1, Tra2b, Gm49518, Uts2b, Gm20040, Atp13a3, Mylk, Lsamp, Mir6540, 4932412D23Rik, Zbtb20, Gm22769,
Gm49631, Gm15555, 4930578N18Rik, Mir99ahg, Gm21816, ENSMUSG00000102344, Gm11146, ENSMUSG00000102267, ENSMUSG00000116651, Gm49613, Smim11, 6530411M01Rik, ENSMUSG00000117290, Prkn, Gm7483, Gm50062, Gm26724, Cmtr1, Gm50244, Pde9a, ENSMUSG00000118157, Gm50102, Cyp4f17, ENSMUSG00000102212, Gm29051,
ENSMUSG00000090168, Tmem178, Epc1, Gm18581, Gm7523, Lama3, Gm29200, Ttr, Gm16090, Camk4, ENSMUSG00000097710, Lrrtm2, Pcdhgc4, Gm15336, ENSMUSG00000117926, Jakmip2, Gm33732, Gm37337, Marchf3, Bvht, Gm50354, Gm50353, Oacyl, 4930546C10Rik, Tcf4,
ENSMUSG00000117984, ENSMUSG00000090451, ENSMUSG00000117842, ENSMUSG00000118200, Tshz1, Bhmt1b, Cntf, Trpm3, Tjp2, Smarca2, ENSMUSG00000118165, Gm8717, Pkd2l1, ENSMUSG00000117958, ENSMUSG00000100417, Oga, Kcnip2, Gsto2, Cfap58, Gm31912, Gm50411, Cdnf, Gm37340, ENSMUSG00000085193, Nebl,
Skida1, ENSMUSG00000065644, Il1rn, F730016J06Rik, Mir219a-2, Mir219b, ENSMUSG00000084908, ENSMUSG00000085201, Mir5129, Zeb2, Zeb2os, ENSMUSG00000098566, Nr4a2, Gm13574, Gm13572, Gm13590, Csrnp3, Ttc21b, Scn1a, Gm13629, ENSMUSG00000088302, Rpl36a-ps4, Wipf1, Gm28640, Hoxd8,
ENSMUSG00000052371, Hoxd3, Hoxd4, Gm13652, ENSMUSG00000100303, ENSMUSG00000111834, Or8h8, ENSMUSG00000088700, ENSMUSG00000098946, ENSMUSG00000099166, ENSMUSG00000099243, Pax6, Pax6os1, ENSMUSG00000074981, G630016G05Rik, ENSMUSG00000086328, ENSMUSG00000103562, ENSMUSG00000086462, Trp53bp1, Sema6d, AI847159, Gm11673, Bpifb3, Gm14216, ENSMUSG00000104628,
9130015L21Rik, Gm14397, Zfp663, ENSMUSG00000093063, ENSMUSG00000087684, Myt1, Gm16337, Mir124a-2, Mir124-2hg, Gm38197, Gm37459, Gm37128, Sox2ot, ENSMUSG00000093499, Gm8109, Mbnl1, Gm16129, Plch1, Schip1, Gm37558, ENSMUSG00000088463, Rapgef2, Gm37971, Asic5, Trim2,
ENSMUSG00000077517, Sh3d19, Etv3, Tpm3, Polr3gl, Nhlh2, Gm43410, Slc44a3, A530020G20Rik, Gm42974, Gm42972, Ank2, Gm42587, Gm43652, ENSMUSG00000074237, Gm36520, Ppp3ca, Gm567, Gm23467, Adh4, ENSMUSG00000105698, ENSMUSG00000064731, ENSMUSG00000086708, Gm24373, Plekhf2,
ENSMUSG00000080359, Wwp1, Prdm13, Akirin2, Lingo2, Mir873a, Mir873b, Gm12408, Stra6l, Ncbp1, ENSMUSG00000087077, Ecpas, Ptbp3, Hsdl2, Gm11228, Gm11250, Ptprd, ENSMUSG00000084595, Zdhhc21, Frem1, Gm26968, Gm29064, ENSMUSG00000085710, Atg4c, ENSMUSG00000070891,
Foxd3, ENSMUSG00000086096, Gm12811, Elavl4, Mast2, ENSMUSG00000088902, Rnf220, Ermap, Fam110d, 1700037C06Rik, Gm13001, Pla2g2d, Acot7, Hes3, Abcb1a, Gnat3, Reln, Gm25918, Mir7689, Gm43806, Gm36017, ENSMUSG00000092309, Gm20475, Gm43266, Gm10440,
Gm42635, Gm42481, Gm8182, Klhl5, Rbm47, Gm16273, Shisa3, ENSMUSG00000106947, ENSMUSG00000085363, Exoc1l, Cracd, ENSMUSG00000103529, Gm43594, Rufy3, ENSMUSG00000104545, Vamp9, Gm26519, Gm32736, Gm26872, Btbd8, Gm35315, Dao, Ccdc60, Gm43051, Gm42498,
Fzd10os, Fzd10, Zkscan1, ENSMUSG00000084934, ENSMUSG00000097947, Radil, Ubl3, ENSMUSG00000106899, ENSMUSG00000087647, Wdr95, Tmem168, ENSMUSG00000093317, ENSMUSG00000106763, Ing3, Gm43154, ENSMUSG00000029837, Mrps33, Tmem178b, Agk, 2010310C07Rik, Gm43874, Gm43884, Gm43881, Osbpl3, ENSMUSG00000085412,
ENSMUSG00000098536, ENSMUSG00000098749, ENSMUSG00000099068, Hoxa2, Hoxaas2, ENSMUSG00000085696, 5730596B20Rik, Gm29430, Hoxa4, Hoxa5, Hoxa3, Gm28308, Hoxa7, Hoxa9, Gm24355, Gm4872, Creb5, ENSMUSG00000108060, Igkv11-118, ENSMUSG00000108264, Gm33024, Kbtbd12, ENSMUSG00000088699, ENSMUSG00000108076, Gm44436,
Gm43912, Gm44167, ENSMUSG00000108038, Mug5, Ptpn6, Cmas, Gm44920, Zfp628, Zfp260, Gm37452, Gm44806, Snord35a, Gm29296, ENSMUSG00000093170, ENSMUSG00000087989, Gm44794, Gm5335, Gm7580, Gm45168, Or14a257, Gm45159, Gm45161, ENSMUSG00000099001, ENSMUSG00000098066, ENSMUSG00000102555,
ENSMUSG00000054061, Fam168a, Or52d1, Or10ab5, Stk33, Zfp143, ENSMUSG00000110207, ENSMUSG00000101755, Gm34225, B230311B06Rik, Gm37518, ENSMUSG00000108697, ENSMUSG00000108504, ENSMUSG00000110282, ENSMUSG00000073803, Ebf3, Mtg1, Or13a20, LTO1, Bc1, Gm31135, Gm45074, Tnfsf13b, ENSMUSG00000109258, ENSMUSG00000109432,
Gm32540, ENSMUSG00000053979, Tcim, ENSMUSG00000110417, Gm45580, ENSMUSG00000110351, ENSMUSG00000109603, Gm45349, B930018H19Rik, Gm38414, Zfp42, Gpm6a, Hpgd, Gm45360, Clcn3, ENSMUSG00000045746, Spock3, Psd3, Gm15654, Lpl, Zfp781a, ENSMUSG00000079011, ENSMUSG00000097882, ENSMUSG00000087750, Gm45574,
Inpp4b, Tbc1d9, ENSMUSG00000074228, ENSMUSG00000074215, Gm27016, Aktip, Gm45290, ENSMUSG00000090778, Gm28516, 1600027J07Rik, St3gal2, Gm16118, Zdhhc7, A130014A01Rik, Pgbd5, ENSMUSG00000110498, Pard3, Cntn5, Gm16164, Gm47677, Gm27163, Gm47777, ENSMUSG00000077401, Or8c20, Or8d1b,
Or10d3, Sc5d, Gm47144, Gm47198, Alg9, ENSMUSG00000111169, Tle3, ENSMUSG00000074256, Ints14, Mir190a, Gm37879, Gnb5, ENSMUSG00000105435, ENSMUSG00000086608, ENSMUSG00000111820, Zfp949, ENSMUSG00000097777, 4921534H16Rik, Gm39436, ENSMUSG00000110751, Arhgef9, Gm5127, Lpar4, Gm15203
